microRNA set: Syde1
Species: Mus musculus
Database: miEAA, NPInter mature

microRNAs (35):
- mmu-miR-881-3p
- mmu-miR-196a-5p
- mmu-miR-1943-5p
- mmu-miR-296-3p
- mmu-miR-670-3p
- mmu-miR-200c-3p
- mmu-miR-882
- mmu-miR-455-3p
- mmu-miR-29b-1-5p
- mmu-miR-195b
- mmu-miR-23a-3p
- mmu-miR-429-3p
- mmu-miR-322-3p
- mmu-miR-152-3p
- mmu-miR-1892
- mmu-miR-6353
- mmu-miR-511-5p
- mmu-miR-1894-3p
- mmu-miR-1907
- mmu-miR-6342
- mmu-miR-185-5p
- mmu-miR-148a-3p
- mmu-miR-200b-3p
- mmu-miR-148b-3p
- mmu-miR-466k
- mmu-miR-15b-3p
- mmu-miR-15a-3p
- mmu-miR-16-1-3p
- mmu-miR-3473a
- mmu-miR-1906
- mmu-miR-195a-5p
- mmu-miR-764-3p
- mmu-miR-497a-5p
- mmu-miR-342-3p
- mmu-miR-6419
